Phenotype: Fibrofolliculoma
Species: Homo sapiens
Database: Human Phenotype Ontology gene annotations
Description: Fibrofolliculoma is a clinically asymptomatic, 2-4 mm, skin-colored, dome-shaped smooth papule. It usually arises in the form of multiple lesions in adults in different areas such as the scalp, forehead, face, and neck. According to histology, the lesion is a fibrotic hamartoma characterized by infundibular epithelial proliferation and perifollicular fibrous proliferation.
Identifier: HP:0030436
Synonyms: Fibrofolliculomas
Parent terms: is a Neoplasm of the skin

Genes with this phenotype in their diseases (2):
- FLCN (folliculin): Birt-Hogg-Dubé syndrome (ORPHA:122, very frequent); Birt-Hogg-Dube syndrome 1 (OMIM:135150, 75/89)
- PRDM10 (PR/SET domain 10): Birt-Hogg-Dubé syndrome (ORPHA:122, very frequent); Birt-Hogg-Dube syndrome 2 (OMIM:620459, 5/7)
